Organism: Homo sapiens
Source: DGIdb

Targets (12):
- CBX1 (chromobox 1): DTC
- SCN10A (sodium voltage-gated channel alpha subunit 10): blocker; ChEMBL
- SCN11A (sodium voltage-gated channel alpha subunit 11): blocker; ChEMBL
- SCN1A (sodium voltage-gated channel alpha subunit 1): blocker; ChEMBL
- SCN2A (sodium voltage-gated channel alpha subunit 2): blocker; ChEMBL
- SCN3A (sodium voltage-gated channel alpha subunit 3): blocker; ChEMBL
- SCN4A (sodium voltage-gated channel alpha subunit 4): blocker; ChEMBL
- SCN5A (sodium voltage-gated channel alpha subunit 5): blocker; ChEMBL
- SCN7A (sodium voltage-gated channel alpha subunit 7): blocker; ChEMBL
- SCN8A (sodium voltage-gated channel alpha subunit 8): blocker; ChEMBL
- SCN9A (sodium voltage-gated channel alpha subunit 9): blocker; ChEMBL
- XK (X-linked Kx blood group antigen, Kell and VPS13A binding protein): TTD

Compound: RUFINAMIDE
